intracellular transport of viral protein in host cell
Homo sapiens, Gene Ontology annotations

The directed movement of a viral protein within the host cell.

Identifier: GO:0019060
Synonyms: intracellular transport of viral proteins in host cell; intracellular viral protein transport
Parent terms: is a symbiont intracellular protein transport in host; part of regulation by virus of viral protein levels in host cell
Aspect: biological process
Evidence codes: IDA direct assay; IMP mutant phenotype

Genes annotated directly (2):
- DYNLT1 (dynein light chain Tctex-type 1): involved in, IMP PMID:18647839
- IFIT1 (interferon induced protein with tetratricopeptide repeats 1): involved in, IDA PMID:19008854
